Organism: Homo sapiens
Source: Harmonizome dataset CCLE Cell Line Gene CNV Profiles (part 1 of 2)
Set type: cell line
Association: gene-cell line associations by copy number variation of gene across cell lines
Measurement: copy number variation by microarray

High copy number (1667):
PCDH10, MIR648, HDHD5, ADA2, CECR3, TMEM121B, HDHD5-AS1, ADGRV1, CECR7, IL17RA, MICAL3, FBXO22, QTGAL, MCHR1, PEX26, FLJ41941, BUB1, TUBA8, LMTK1, KIF9, DPH6, GAP43, MIR3134, RPAP1, MRTFA,
TACR1, CELA3B, MIR5000, FNDC1, EVA1A, GAB4, HSFY1P1, RBX1, XPNPEP3, DNAJB7, BCL2L13, ATP6V1E1, MIR3198-1, CECR2, ST13, MIR4766, BID, CPAMD8, FAM110C, GMNN, TDP2, ALDH5A1, KIAA0319, C6orf62, RIPOR2,
MTA3, HAAO, OXER1, KLHL18, TBX1, KIF9-AS1, FGGY, WBP1L, SFXN2, PIN4P1, ECT2, WDR76, NCEH1, SPATA16, EVC, LINC01587, FRMD5, EVC2, SPARC, LYAR, TMEM128, ZBTB49, NSG1, STX18, CYTL1,
MSX1, STX18-AS1, TPTEP1, CCT8L2, XKR3, ANKRD62P1-PARP4P3, FHL2, PDE1C, TMEM212, BCL2L11, CCDC54, LINC00882, SNAR-H, USP18, BRWD3, RNF4, CFAP99, CSGALNACT2, UBE2Q2, SLC25A17, MXD4, HAUS3, MIR4800, ZFYVE28, FXYD4,
HNRNPF, ACOT13, ZZZ3, MIR5100, BMS1, NAALADL2-AS3, ZNF33B, CAPN2, IL12B, UBLCP1, RNF145, LOC285627, LOC285629, C1QTNF2, ZBED8, SLU7, MIR3142, PTTG1, ADRA1B, MIR146A, CCNJL, FABP6, TTC1, LOC285626, PWWP2A,
EBF1, MIR4789, ATOX1, G3BP1, GLRA1, GNB1L, LINC00955, CRMP1, GHSR, TNFSF10, OTOP1, LNP1, IGLL5, TOMM70, CMAHP, LOC100133461, LRPAP1, ADRA2C, HGFAC, FAM86EP, CACNB2, CTBP1-DT, LOC100130872, CTBP1, TMED11P,
FAM74A1, MIR3199-1, MIR3199-2, PITPNB, TTC28-AS1, SPATA31A1, KCNC2, CAPS2, GLIPR1L1, GLIPR1L2, IMPG2, KRR1, GLIPR1, ATP10B, ARHGAP21, PLD1, MIR569, RPL22L1, EIF5A2, NIT2, TBC1D23, DUBR, GCFC2, FUNDC2P2, FAM157A,
SUCLG1, DNAH6, RASGEF1A, CCDC117, LINC00578, MLLT10, HSCB, ZMAT3, SLC7A14, CLDN11, CYB5A, ZNF876P, PDGFRB, CSF1R, LINC00052, BMP6, TXNDC5, DNAJB8-AS1, DNAJB8, LOC90246, GATA2, TMEM45A, RPN1, LINC01565, ABI3BP,
DOK7, TNIP2, RNF212, ZNF141, SLC75A1, ZNF721, NOP14-AS1, NOP14, ADD1, PIGG, HTT-AS, IDUA, GRK4, TMEM175, GAK, DGKQ, UVSSA, SPON2, RLBP1, TBL1XR1, FANCI, ABHD2, POLG, MRPS11, MRPL46,
HULC, MN1, ALCAM, SLC35B3, AEN, MIR1179, DET1, MIR3529, MIR7-2, ISG20, LOC100506207, MFGE8, ACAN, HAPLN3, SCARNA27, EEF1E1, BLOC1S5, EEF1E1-BLOC1S5, PIP5K1P1, FNDC3B, SLC2A2, TNIK, BLOC1S5-TXNDC5, LINC01126, ZFP36L2,
NFIA, GTPBP8, DGCR6, RMP64, MIR4446, SPICE1, CFAP44-AS1, SIDT1, CFAP44, NTRK3-AS1, LHX5, SDSL, SDS, PLBD2, CIP2A, ZBED2, CD96, NECTIN3-AS1, NECTIN3, PLCXD2, MIR567, C3orf52, GCSAM, SLC9C1, TAGLN3,
PHLDB2, ABHD10, TMPRSS7, CFAP73, SLC8B1, DDX54, RITA1, DRC10, TPCN1, CBLB, GSTT4, CHEK2, TUSC7, ASPNAT, BTLA, MAEA, NLGN1, MIF, MIF-AS1, DDT, DDTL, PKHD1, EOGT, SELE, FAM193A,
ZNF732, ATP5ME, SH3BP2, LETM1, FGFRL1, SLC26A1, PCGF3, MYL5, SLC49A3, HTT, MSANTD1, CRIPAK, MIR4796, TSPYL6, LOC90834, BRD1, CYP4F2, NOL9, PLEKHG5, TAS1R1, TNFRSF25, KCNMB2, LINC00635, THAP3, PHF13,
ZBTB48, DNAJC11, KLHL21, CD200R1L, CD200R1, SLC35A5, MPHOSPH10, PAIP2B, NTRK3, NAA50, USF3, HHLA2, DTX1, MYH15, RETNLB, HIP1, RASAL1, TRAT1, RBM19, DCLRE1C, MIR650, PRODH, DZIP3, SLC25A18, ZNF595,
CD200, BOC, CHCHD10, C22orf15, VPREB3, ZNF70, MMP11, SLC2A11, DERL3, SMARCB1, POLN, KCNMB1, DNAJB4, GIPC2, CADPS, FAM27C, ATG3, BBX, RET, AGBL1, SKIL, RTN4, PRKCI, NICOL1, NELFA,
MIR943, RUNX2, SCARNA22, ADGRF4, OPN5, ANKRD34C, EML6, ADAMTS9-AS2, RGS12, RPL23AP32, CCDC80, VIM, SLC25A1, POM121L1P, GGTLC2, PDE6B, GSTT2B, CD2AP, TMEM129, SLBP, FAM53A, TNFRSF21, ADGRF1, CIMIP6, TSSK2,
ESS2, GSC2, THADA, LINC00636, DRD3, ZNF80, QTRT2, ZDHHC23, IFT57, ST8SIA6, ATP6V1A, CCDC191, TFAP2B, LINC01205, TFAP2D, NFKBIE, MIR4647, SLC35B2, TMEM151B, HSP90AB1, DRC5, DPPA4, GUCA1C, MRPL14, TMEM63B,
CAPN11, SPDL1, RGL4, CES5AP1, ZDHHC8BP, IGLL1, GUSBP11, FUBP1, MIGA1, NEXN, CD47, IFI44, IFI44L, PTGFR, PTCHD4, VPREB1, LOC729911, ADGRF2P, PRAME, ZNF280A, ZNF280B, MEIG1, GPR160, SAMD7, LOC100128164,
SEC62, LRRIQ4, CLTCL1, LOC648691, PLA2G7, ANKRD66, SLC25A27, TDRD6, ENPP4, TRIM55, ZNF718, KIDINS220, DNAJC5B, LOC100129917, ADGRL2, GRAMD1C, LRRC34, RPS27A, MTIF2, CLHC1, PRORSD1P, DGCR11, DGCR5, NSD2, PHC3,
IGSF11-AS1, MIR568, MIR198, TIGIT, ABCA11P, RNU5D-1, RNU5E-1, FSTL1, MEP1A, MIR586, LRRC58, MIR4642, SLC29A1, LINC00488, SPATS1, C3orf85, AARS2, DPPA2, MIR4282, GPR156, NR1I2, MRPL40, GSK3B, UPK1B, B4GALT4,
MIAT, LINC01014, USP33, TEX55, PGK2, CRISP3, CRISP2, RHAG, PACSIN3, ARFGAP2, KCNIP1, BMS1P20, MIR548J, LRRC31, CYP39A1, ENPP5, RCAN2, DGCR2, ADGRL4, DEFB113, DEFB114, TOP3B, CLIC5, CRYBA4, MIR4435-2HG,
DEFB112, DEFB110, AGBL2, FNBP4, MBOAT2, HIRA, ZBTB20-AS1, RABGAP1, GPR21, STRBP, ZBTB26, MIR600HG, ZBTB6, MIR600, RC3H2, SNORD90, PDCL, OR4S1, MTCH2, DDB2, NR1H3, ACP2, SLC39A13, RAPSN, PSMC3,
CELF1, MYBPC3, MADD, C22orf39, UFD1, SPI1, MRPL19, CDC5L, CFAP91, KCNQ5, COX17, POPDC2, PLA1A, ARHGAP31, ADPRH, CD80, TMEM39A, TIMMDC1, POGLUT1, PLAC1, LINC00629, CLDN5, CD86, CDC45, OR4X1,
OR4X2, OR4B1, FBXW4P1, OR4C3, CASR, AKAP13, C6orf141, CSTPP1, POLQ, LSAMP, CRISP1, DEFB133, NDUFB4, RABL3, HGD, GTF2E1, ADGRF5, SRRD, HPS4, HCLS1, TFIP11, BCR, TACC3, FGFR3, CPLX1,
TPST2, RAB36, ASPHD2, EPHB3, PPM1F, MYNN, TERC, ACTRT3, XYLT2, NUP160, ANKRD50, FOLH1, PTPMT1, KBTBD4, FAM180B, NDUFS3, C1QTNF4, MAGEF1, POM121L8P, ILDR1, DTX3L, SNORD66, CHRD, THPO, CLCN2,
FAM131A, POLR2H, WDR5B, FAM162A, PARP14, MIX23, PARP15, CSTA, LOC100128531, CRYBB2, SLC49A4, LOC100129550, YPEL1, OR4C45, NEGR1-IT1, PDIA5, SEC22A, MYLK-AS1, HACD2, ADCY5, LHFPL7, CRYBB1, STXBP5L, TTLL7, SLC15A2,
EAF2, TINAG, ZXDA, DVL3, ABCF3, AP2M1, ABCC5-AS1, HTR3D, EIF2B5, ABCC5, HTR3E, TMEM191B, PI4KAP1, ARGFX, RIMBP3, LOC284080, ALG3, VWA5B2, MIR1224, CAMK2N2, ECE2, MGC2889, PLAAT1, ATP13A5, TOP1P2,
DLX4, DLX3, PIWIL3, STK32B, SCML2, TMEM92, NGFR, PARL, GLYATL3, MAP6D1, DRICH1, MYLK, TRIM64C, FPGT, LRRTM4, PSMD2, EIF4G1, ERICH3, CRYBB3, MAPK1, LHX8, LINC00895, KPNA1, PARP9, HSPBAP1,
MIR301B, FAM226A, FAM226B, MIR130B, YDJC, PPIL2, SDF2L1, CCDC116, SEMA5B, SNRPD3, MCOLN2, LRRC75B, LPAR3, OR4A47, FBXO40, SGCA, H1-9P, PPP1R9B, COL1A1, KIAA1671, PTPRJ, SGSM1, IQCB1, GOLGB1, MORC1,
RNF144B, GGT1, HTR3C, UOX, SAMD13, DNASE2B, ITGA3, CCDC14, ROPN1, TBC1D9B, SQSTM1, LTC4S, MIR1229, MGAT4B, MRNIP, MIR5002, PDHA1, SPTBN1, RS1, CDKL5, SH3KBP1, UMPS, POM121L10P, BCRP3, PHKA2-AS1,
PHKA2, SAMD14, PDK2, PPEF1, NXPH3, ADGRG2, KLHL24, BABAM2, GRK3, DCAF12L2, CAMTA1, GGT3P, MGC27382, SUPT3H, GP1BB, SEPTIN5, SEPT5-GP1BB, GUCD1, LOC646626, BCL10, MIR4423, MCOLN3, SYDE2, C1orf52, LTBP3,
DNAI3, TFG, RPS16P5, APPBP2, TRA2B, SCYL1, IGF2BP2-AS1, DGKG, MALAT1, PEX5L, IGSF9B, YEATS2, GNG5, RPF1, CTBS, PRKACB, LINC01555, DUSP13B, DUSP29, SSX2IP, ADGRG7, SAMD8, KAT6B, UBE2L3, TRIM49B,
TRIM51G, MUC13, ALG6, MAP3K15, DLEU2L, ITGB3BP, LOC253573, MCCC1, DCUN1D1, PGM1, SLC35D1, SPOP, ATP11B, REST, B3GNT5, LAMP3, LINC00226, FOXD3, KLHL6, LINC00466, IL12RB2, IL23R, SERBP1, OPA1-AS1, MLIP-IT1,
ETV5, MMUT, C1orf141, ADIPOQ-AS1, PIN1P1, ASB17, GPR119, RBMX2, FAT4, MIR2054, USP13, MRPL47, NDUFB5, ACTL6A, RTL10, NMRAL2P, MIR5685, ELOVL5, SPRY1, KLHL31, LINC01091, IGF2BP2, MAP3K13, SLC35B1, MFN1,
GNB4, ZNF639, TAC4, KAT7, FLJ45513, LRRC1, LOC643387, HES6, TTC14, PER2, CCDC39, MUC21, INSL5, DYNLT5, MUC22, LOC151174, SPINK2, MIR186, ZRANB2, ZRANB2-AS1, SP140L, ILKAP, MIER1, DNAI4, KCNMB3,
ESPNL, MIR4761, MIR185, ARVCF, TXNRD2, DOCK2, RPE65, DEPDC1, ITGB5, KALRN, IGFBP7, NOA1, POLR2B, UBE2F, SCLY, OPA1, ANKRD13C-DT, UBE2F-SCLY, LRRC40, LRRC7, KLHL30, LOC389906, MUCL3, ADIPOQ, SNORD2,
MIR3117, KNG1, RSPH14, GNAZ, HIC2, SENP2, UPB1, RTP1, MSH4, SNORD45A, SNORD45C, RABGGTB, SNORD45B, ACADM, GTPBP2, DNAJB11, GSTA3, FBXO9, CILK1, GSTA4, AHSG, FETUB, MIR5092, HEG1, SLC12A8,
C4orf33, IGFBP7-AS1, HSPA4L, PLK4, SLC25A31, EHHADH-AS1, EHHADH, SEZ6L, TMEM41A, LIPH, FAM117A, ADORA2A, C6orf15, PSORS1C2, CDSN, HCG27, PSORS1C1, POU5F1, TCF19, PSORS1C3, CCHCR1, ADORA2A-AS1, ST6GAL1, DNAJC19, MIR3671,
MIR101-1, FXR1, MIR4794, GCLC, PIGK, DNAJC6, GSTA7P, ADK, ANKRD13C, TRMT2A, MIR3618, MIR1306, TANGO2, DGCR8, ANGPTL3, RAVER2, ATG4C, MIR1262, DIRAS3, CRYGS, TBCCD1, EFCAB7, AK4, WLS, RTP4,
SNHG33, MCF2L2, CTH, RPL39L, MASP1, GGT5, POM121L9P, SUSD2, SFTA2, VARS2, MIR4640, DDR1, GTF2H4, SST, RTP2, SNORA81, SNORA4, SNORA63, MIR1248, GSTA1, CENPQ, CCDC7, GSTA5, ZNF148, GCM1,
MAD2L1BP, COMT, MIR4711, CYP2J2, HOOK1, INTU, C1orf87, ARSL, BCL6, LOC100131635, HCG22, GADD45A, PTGER3, GNG12, SRSF11, CACHD1, SGIP1, PIK3CA, TMEM191C, CABIN1, LOC284865, LINC00896, ZDHHC8, LOC388849, RANBP1,
DOCK7, TMEM14A, USP1, TRAM2, LOC730101, PAQR8, EFHC1, L1TD1, FLJ46066, SOX2, SOX2-OT, KANK4, LEPROT, TYW3, GNG12-AS1, GPX7, ST6GALNAC3, PDE4B, CYP4F12, MIR1286, IGSF11, TNNI3K, FPGT-TNNI3K, RSPH9, MDC1,
RFC4, EIF4A2, TUBB, NRM, PPP1R18, DMRTA2, CPNE4, NBPF6, POLH, C3orf70, LARP1B, PRKX, MXRA5, LINC01546, ATP13A4, ARSH, ARSD, PGRMC2, RNF11, C1orf185, ST6GALNAC5, ACYP2, SHISAL2A, EPS15, ROR1,
TTC39C, PLPP3, PRKAA2, OSBPL9, KLHDC3, GNMT, CNPY3, PTCRA, MEA1, RRP36, PPP2R5D, PEX6, CUL7, MRPL2, TJAP1, LRRC73, DLK2, POLR1C, YIPF3, XPO5, ORC1, PRPF38A, CC2D1B, TTBK1, ZNF318,
SLC22A7, CRIP3, LINC00641, ABCC10, CFI, PLA2G12A, CASP6, MCUB, MCM3, IL17F, IL17A, MIR206, MIR133B, PI4KAP2, TM2D1, HENMT1, EEIG2, COA7, ZYG11B, DGCR6L, TRABD2B, ZYG11A, EGF, GAR1, RRH,
LRIT3, ABHD18, MFSD8, TACSTD2, OMA1, CYP4A11, APOBEC2, OARD1, TSPO2, TREML1, NFYA, UNC5CL, ADCY10P1, ARSF, LRFN2, CDKN2C, ZFYVE9, MIR761, NRDC, TTC39A, ZRANB2-DT, C8B, CYP4X1, CD3G, UBE4A,
ATP5MG, TRMT5, TTC28, MIR5095, FLOT1, IER3, SPECC1L, OR5AU1, HNRNPC, FYB2, DNPH1, SRF, CUL9, TUT4, CRYZ, FNDC7, PRPF38B, C6orf136, DHX16, MIR877, ATAT1, ABCF1, PPP1R10, GNL1, MRPS18B,
PRR3, TMEM253, ZNF219, RTN4R, DMRTB1, SLC25A3P1, OR4K13, CDC50B, AK5, ECHDC2, PODN, MYSM1, HSD52, MNAT1, TXNDC12, BTF3L4, KTI12, RAB3B, CYP4Z2P, CYP4B1, TREM2, AFG2A, SLC38A6, GYG2, LRIG2,
CYP4A22, CYP4Z1, C8A, AKR7A2P1, SLC1A7, LOC100131626, UBE2U, FOXE3, FOXD2-AS1, FOXD2, CMPK1, JUN, JUN-DT, PTK7, NAALADL2, TAL1, PDZK1IP1, LINC00853, STIL, RNASE7, RNASE8, ARHGEF40, TPPP2, NDRG2, RNASE13,
RNASE1, OR6S1, ELAVL4, PKN1, NEGR1, FAAHP1, KRABD3, ZNF467, SSPOP, HRG, SCP2, PEX39, RPL7L1, TEX38, EFCAB14-AS1, EFCAB14, TREML3P, TREML2, MIR4641, SLC5A9, SKINT1L, FOXP4, LOC643441, DAB1, STXBP3,
TP53BP2, MAGOH, CZIB, CPT2, SLC16A1, KLHL22, ZNF74, SLC39A2, METTL17, KLC4, OR4K17, RNASE2, JADE1, ATPAF1, RNASE6, EDDM3B, ANG, JAK1, NCR2, EDDM3A, SPATA42, GPSM2, ZNF767P, OR4L1, TREML5P,
TREML4, TREM1, NDC1, ADGRE5, KNCN, TBCC, ATP6V0CP3, MKNK1-AS1, DMBX1, BICRAL, BEND5, MKNK1, MOB3C, LOC646862, NSUN4, FAAH, ZNF584, GNRHR, UBA6-DT, LOC100507564, STAP1, P2RX6, P2RX6P, SLC7A4, LRRC74B,
TYMS, CLUL1, TYMSOS, POM121L4P, TMEM191A, ATP6V0E2, ATP6V0E2-AS1, MED15, PSMA5, SCARF2, TMEM69, CENPC, HPDL, MUTYH, TOE1, NASP, CCDC17, RPS15AP10, MMACHC, PRDX1, CCDC163, RNASE9, GPBP1L1, RPPH1, PARP2,
RNASE12, RNASE11, OR4N5, TMPRSS11D, PGC, TFEB, LRP8, MDFI, PRPH2, PRKCH, OR11G2, SLC27A5, ZBTB45, WDR47, TAF13, UBR2, ZNF862, ZNF132, MLIP, UQCRH, TSPAN1, LRRC41, LURAP1, POMGNT1, RAD54L,
UBA6, LRRC74BNL, THAP7, LZTR1, THAP7-AS1, AIFM3, DIO1, IFT25, MIR4754, ZNF497, A1BG-AS1, A1BG, ZNF837, PSRC1, MYBPHL, CELSR2, SARS1, SORT1, LINC01144, TESK2, NDUFA9, DYRK4, AKAP3, YIPF1, LBR,
LEPR, MIR4422, RNASE10, PNP, AKR1A1, SNORD126, TTC5, CCNB1IP1, UROD, HECTD3, TMEM167B, ZNF705A, ZSWIM5, CLEC4A, POU5F1P3, FRS3, TOMM6, PRICKLE4, SULT1E1, CSN2, CSN1S1, KLHL27, GLIS1, TMPRSS11A, FTLP10,
TMPRSS11B, TMPRSS11BNL, HTN1, HTN3, STATH, CSN1S2AP, TMPRSS11GP, FAF1, CLCC1, MECOM, IFFO1, GAPDH, MRPL51, SCARNA10, NCAPD2, ZNF324, LAG3, PTMS, CD4, ATN1, C12orf57, ZNF446, LRRC23, PTPN6, MIR200C,
MIR141, PHB2, SCARNA12, C1RL-AS1, C1RL, RBP5, C1R, EMG1, LPCAT3, C1S, RUFY3, ENO2, BCRP2, MAGI3, KMT2A, SMR3B, VAMP1, TMEM53, MIR5584, PLEKHG6, TNFRSF1A, CD27, TAPBPL, CD27-AS1, CRKL,
FERRY3, RAD51AP1, KCNA6, GALNT8, FGF6, ZNF324B, ACSM4, LOC100507634, PIP4P1, APEX1, KLHL33, OSGEP, PIANP, TEP1, EIF2B3, COPS7A, CHMP2A, TRIM28, FOXJ2, C3AR1, NECAP1, UBE2M, NANOG, NANOGNB, CLEC4C,
RNASE4, SULT1B1, ACOT11, UGT2A1, UGT2A2, TTC4, PEX5, CLSTN3, OR11H4, OR11H6, CSN1S2BP, PRR27, KCNA1, UGT2B4, KCNA5, TREH, FDCSP, ODAM, CSN3, DDX39A, ENOSF1, PHLDB1, ING4, ACRBP, OPRPN,
NOP2, LPAR5, CHD4, SCARNA11, GNB3, GPR162, P3H3, TPI1, CDCA3, SPSB2, USP5, DSTNP2, TRERF1, LTBR, SCNN1A, AMTN, CYB5R5, MRPL37, MIR4781, BYSL, MED20, CDCP2, CABS1, LRRIQ3, UTP3,
JCHAIN, ENAM, ELAPOR1, KIF2C, SNORD46, SNORD55, BEST4, SNORD38B, SNORD38A, RPS8, DYNLT4, BTBD19, PLK3, IGLL3P, CD9, ZNF800, MIR592, SNAP29, PTCH2, SERPIND1, TMEM59, LDLRAD1, GRSF1, PICALM, FGF23,
CD163, CD163L1, RNF220, EPHA5-AS1, USP24, ZNF384, SCARNA2, MLF2, DPPA3, APOBEC1, GDF3, CFAP276, MROH7, MROH7-TTC4, USP49, CENPBD2P, NTF3, ZC3H12A, GNG11, AUTS2, MIR5581, MEAF6, MRPS10, GUCA1B, DCK,
MUC7, GC, METRNL, RPL13P5, TAF8, LINC01106, C6orf132, GUCA1A, CCND3, TCEANC2, AMBN, SSBP3, SMR3A, ARMH1, KLF17, COL1A2, PARS2, FAM151A, LITATS1, CCDC88A, PCDHA2, PCDHA3, PCDHA1, PCDHA6, PCDHA7,
PCDHA4, PCDHA5, BET1, MZF1, LOC100131691, LGALS8-AS1, EPHA5, DMAP1, ERI3, PCDHA8, PCDHA9, MOB1B, PPCS, SPATA12, RSPO1, SNIP1, DNALI1, CRYBB2P1, MTF1, YRDC, C1orf122, MANEAL, AGBL4, BSND, TMEM61

Gene set: CAOV3
